Organism: Mus musculus (genes given as human orthologs)
Source: Harmonizome dataset MPO Gene-Phenotype Associations
Set type: phenotype
Association: gene-phenotype associations from phenotyping studies of knockout mice
Measurement: association by various assays depending on phenotype

Genes (51):
- ATF2 (activating transcription factor 2)
- ATG4B (autophagy related 4B cysteine peptidase)
- ATG5 (autophagy related 5)
- ATP2B2 (ATPase plasma membrane Ca2+ transporting 2)
- CDH23 (cadherin related 23)
- DLX5 (distal-less homeobox 5)
- ESPN (espin)
- EYA1 (EYA transcriptional coactivator and phosphatase 1)
- FGF10 (fibroblast growth factor 10)
- FGF3 (fibroblast growth factor 3)
- FOXI1 (forkhead box I1)
- GATA3 (GATA binding protein 3)
- GBX2 (gastrulation brain homeobox 2)
- GRXCR1 (glutaredoxin and cysteine rich domain containing 1)
- HES1 (hes family bHLH transcription factor 1)
- HES5 (hes family bHLH transcription factor 5)
- HMX2 (H6 family homeobox 2)
- HMX3 (H6 family homeobox 3)
- HOXA1 (homeobox A1)
- ITGA8 (integrin subunit alpha 8)
- KCNJ10 (potassium inwardly rectifying channel subfamily J member 10)
- KCNQ1 (potassium voltage-gated channel subfamily Q member 1)
- KIT (KIT proto-oncogene, receptor tyrosine kinase)
- LMX1A (LIM homeobox transcription factor 1 alpha)
- LOC102723475 (potassium voltage-gated channel subfamily E regulatory subunit 1B)
- MARVELD2 (MARVEL domain containing 2)
- MITF (melanocyte inducing transcription factor)
- MYO6 (myosin VI)
- MYO7A (myosin VIIA)
- NTRK2 (neurotrophic receptor tyrosine kinase 2)
- OC90 (otoconin 90)
- OTOG (otogelin)
- OTX1 (orthodenticle homeobox 1)
- PAX2 (paired box 2)
- PAX3 (paired box 3)
- PCDH15 (protocadherin related 15)
- PHEX (phosphate regulating endopeptidase X-linked)
- POU4F3 (POU class 4 homeobox 3)
- S1PR2 (sphingosine-1-phosphate receptor 2)
- SHH (sonic hedgehog signaling molecule)
- SIX1 (SIX homeobox 1)
- SLC12A2 (solute carrier family 12 member 2)
- SLC26A4 (solute carrier family 26 member 4)
- SOX2 (SRY-box transcription factor 2)
- SRRM4 (serine/arginine repetitive matrix 4)
- TBX10 (T-box transcription factor 10)
- TMC1 (transmembrane channel like 1)
- TMIE (transmembrane inner ear)
- TMPRSS3 (transmembrane serine protease 3)
- USH1G (USH1 protein network component sans)
- ZEB1 (zinc finger E-box binding homeobox 1)

Gene list: abnormal otolith organ morphology
any structural anomaly in the utricle and saccule of the inner ear which possess otoliths and respond to linear acceleration and deceleration, including gravity (Mammalian Phenotype Ontology, MP_0004425)
Link: http://www.informatics.jax.org/searches/Phat.cgi?id=MP:0004425
